Alkaliptosis drivers, FerrDb: gene and evidence
Organism: Homo sapiens

ATP6V0D1: ATP6V0D1 promotes alkaliptosis by blocking STAT3-mediated lysosomal pH homeostasis [ATP6V0D1 inhibits STAT3, STAT3 inhibits Alkaliptosis; validated; PMID 36640329] Given that ATP6V0D1 depletion inhibits alkaliptosis and is significantly downregulated in paclitaxel-resistant cells, we questioned whether ATP6V0D1 expression could be a key determinant in restoring drug-resistant cells’ sensitivity [ATP6V0D1 inhibits ABCB1, ABCB1 inhibits Alkaliptosis; deduced; PMID 38751020]
ACSS2: These findings suggest that ACSS2 promotes alkaliptosis through the upregulation of intracellular pH rather than extracellular pH [ACSS2 promotes Alkaliptosis; validated; PMID 36707625]
RELA: In contrast, the knockdown of RELA or the overexpression of CA9 (Fig. 3C) diminished JTC801-induced cell death (Fig. 3D) and intracellular pH upregulation (a central event of alkaliptosis [15]) (Fig. 3E) in venetoclax-resistant HL60 cells [RELA inhibits CA9, CA9 inhibits Alkaliptosis; deduced; PMID 34034094]
